Free radical (FRD)
Therapeutic Target Database, clinical trial target



Drugs by highest clinical status
Phase 3: Disufenton sodium (modulator); RRx-001 (modulator)
Phase 2/3: SM-88 (stimulator)
